Organism: Homo sapiens
Source: Harmonizome dataset DISEASES Text-mining Gene-Disease Association Evidence Scores 2025
Set type: disease
Association: gene-disease associations from automated text-mining of biomedical literature
Measurement: association by text-mining

Genes (8):
- ANKRD49 (ankyrin repeat domain 49)
- NCR2 (natural cytotoxicity triggering receptor 2)
- NCR1 (natural cytotoxicity triggering receptor 1)
- EIF1 (eukaryotic translation initiation factor 1)
- CCKAR (cholecystokinin A receptor)
- LY86 (lymphocyte antigen 86)
- DR1 (down-regulator of transcription 1)
- TPM2 (tropomyosin 2)

Gene list: Acanthocephaliasis
A parasitic helminthiasis infectious disease that involves infection of the intestine caused by thorny-headed worms Macracanthorhynchus or Moniliformis moniliformis. The infection has_symptom abdominal pain, has_symptom distension, has_symptom fever, has_symptom decreased appetite, has_symptom nausea, has_symptom vomiting, has_symptom weight loss, has_symptom diarrhea, and has_symptom constipation or has_symptom bloody stools. (Human Disease Ontology, DOID_0050254)
